SMAD6 (Homo sapiens): relations recorded in MSigDB transcription factor motif sets

SMAD6 has its expression controlled by ATF1; CEBPA; CEBPB; E2F1; E2F4; FOXA1; FOXO4; GATA4; GCM1; HNF4A; IRF1; LEF1; LHX3; NF1; NFE2L2; NR1H4; NR3C1; PAX4; PCBP1; PTF1A; RB1; SMAD3; SP1; TFDP1; TFDP2.
SMAD6 has its expression controlled by VSX1.